intrinsic apoptotic signaling pathway
Homo sapiens, Harmonizome dataset GO Biological Process Annotations 2023

A series of molecular signals in which an intracellular signal is conveyed to trigger the apoptotic death of a cell. The pathway starts with reception of an intracellular signal (e.g. DNA damage, endoplasmic reticulum stress, oxidative stress etc.), and ends when the execution phase of apoptosis is triggered. The intrinsic apoptotic signaling pathway is crucially regulated by permeabilization of the mitochondrial outer membrane (MOMP). (Gene Ontology, GO_0097193)

Link: http://amigo.geneontology.org/amigo/term/GO_0097193
Set type: biological process
Association: gene-biological process associations from curated gene annotations
Measurement: association by literature curation

Genes (106):
ABL1 AIFM1 APAF1 ARL6IP5 ATF4 ATM ATP2A1 ATP2A3 BAD BAG6 BAK1 BAX BBC3 BCL2 BCL2A1 BCL2L1 BCL2L10 BCL2L11 BCL2L2 BNIP3 BOK BRCA1 BRSK2 CASP2 CASP3
CASP4 CASP6 CASP9 CD24 CDKN1A CEBPB CHAC1 CHEK2 CIDEB CRIP1 CUL1 CUL2 CUL3 CUL4A CUL5 CYCS CYP1B1 DAB2IP DDIT3 DDX3X DDX5 DIABLO DNAJC10 E2F1 EPHA2
ERN1 ERN2 ERO1A FHIT FNIP2 GSKIP HIC1 HINT1 HIPK2 HTRA2 IFI16 IFI6 IKBKE ITPR1 JMY LGALS12 LOC122513141 MAP3K5 MCL1 MLLT11 MOAP1 MSH6 MYBBP1A PDK1 PDK2
PMAIP1 PML POU4F1 POU4F2 PPM1F PPP1R13B PPP1R15A PRKCD PRKDC PRODH PYCARD QRICH1 RNF186 RRP8 SCN2A SELENOK SFN STK11 STK24 TMEM117 TMEM238L TNFRSF10B TNFRSF1B TOPORS TP53
TP53BP2 TP73 TRAF2 TRIB3 ZNF385B ZNF622
